Organism: Homo sapiens
Source: Harmonizome dataset GeneRIF Biological Term Annotations
Set type: biological term
Association: gene-biological term associations from literature-supported statements describing functions of genes
Measurement: association by literature curation

Genes (30):
- ALDH1A1 (aldehyde dehydrogenase 1 family member A1)
- COL1A1 (collagen type I alpha 1 chain)
- COL3A1 (collagen type III alpha 1 chain)
- COMT (catechol-O-methyltransferase)
- CXCL10 (C-X-C motif chemokine ligand 10)
- ESR1 (estrogen receptor 1)
- ESR2 (estrogen receptor 2)
- FH (fumarate hydratase)
- HMGA2 (high mobility group AT-hook 2)
- IL10 (interleukin 10)
- IL13 (interleukin 13)
- IL17A (interleukin 17A)
- MUC16 (mucin 16, cell surface associated)
- NPY (neuropeptide Y)
- NTS (neurotensin)
- OXT (oxytocin/neurophysin I prepropeptide)
- PAEP (progestagen associated endometrial protein)
- PDGFC (platelet derived growth factor C)
- PENK (proenkephalin)
- PEPD (peptidase D)
- PGR (progesterone receptor)
- PRLHR (prolactin releasing hormone receptor)
- PTGS2 (prostaglandin-endoperoxide synthase 2)
- REST (RE1 silencing transcription factor)
- TAC1 (tachykinin precursor 1)
- THBD (thrombomodulin)
- THBS1 (thrombospondin 1)
- THBS2 (thrombospondin 2)
- UCHL1 (ubiquitin C-terminal hydrolase L1)
- VIP (vasoactive intestinal peptide)

Gene set: fibroids
A benign tumor derived from smooth muscle tissue, also known as a fibroid tumor. They rarely occur outside of the UTERUS and the GASTROINTESTINAL TRACT but can occur in the SKIN and SUBCUTANEOUS TISSUE, probably arising from the smooth muscle of small blood vessels in these tissues.. A benign smooth muscle neoplasm arising from the body of the uterus. It is characterized by the presence of spindle cells with cigar-shaped nuclei, interlacing fascicles, and a whorled pattern.|An uncommon benign neoplasm arising from the bone. It is characterized by the presence of spindle-shaped or stellate chondrocytes, a lobulated growth pattern, myxoid stroma formation, and sometimes multinucleated giant cells. It has been associated with chromosomal rearrangement of 6q13 and 6q25 bands. The most common clinical symptom is mild, localized pain. (Experimental Factor Ontology, EFO_0000731)
